ser15
Homo sapiens, Harmonizome dataset Phosphosite Textmining Biological Term Annotations

Set type: biological term
Association: protein-biological term associations by occurrence of biological term in abstracts of publications describing phosphosite on protein
Measurement: association by text-mining

Genes (38):
- EIF4EBP1 (eukaryotic translation initiation factor 4E binding protein 1)
- MAPK14 (mitogen-activated protein kinase 14)
- H2AX (H2A.X variant histone)
- RELA (RELA proto-oncogene, NF-kB subunit)
- ATR (ATR checkpoint kinase)
- AKT1 (AKT serine/threonine kinase 1)
- RPS6KB1 (ribosomal protein S6 kinase B1)
- ABL1 (ABL proto-oncogene 1, non-receptor tyrosine kinase)
- MAPK1 (mitogen-activated protein kinase 1)
- MAPK8 (mitogen-activated protein kinase 8)
- FOXO1 (forkhead box O1)
- CDC25C (cell division cycle 25C)
- CCND1 (cyclin D1)
- MYL2 (myosin light chain 2)
- MAPK9 (mitogen-activated protein kinase 9)
- CHEK2 (checkpoint kinase 2)
- HSPB8 (heat shock protein family B (small) member 8)
- RAD17 (RAD17 checkpoint clamp loader component)
- TPM1 (tropomyosin 1)
- DCK (deoxycytidine kinase)
- TP53 (tumor protein p53)
- MDM2 (MDM2 proto-oncogene)
- WEE2 (WEE2 oocyte meiosis inhibiting kinase)
- CDK1 (cyclin dependent kinase 1)
- SMC1A (structural maintenance of chromosomes 1A)
- PENK (proenkephalin)
- HSPB1 (heat shock protein family B (small) member 1)
- MYBPC3 (myosin binding protein C3)
- MTOR (mechanistic target of rapamycin kinase)
- CEBPB (CCAAT enhancer binding protein beta)
- MYLK (myosin light chain kinase)
- NPM1 (nucleophosmin 1)
- ATM (ATM serine/threonine kinase)
- GSK3B (glycogen synthase kinase 3 beta)
- CHEK1 (checkpoint kinase 1)
- TP53RK (TP53 regulating kinase)
- MAPK3 (mitogen-activated protein kinase 3)
- RB1 (RB transcriptional corepressor 1)
